# retinitis pigmentosa 4

Organism: Homo sapiens
Source: Alliance of Genome Resources disease annotations
Evidence codes: IAGP association of genotype and phenotype; IEA electronic annotation

A retinitis pigmentosa that has material basis in mutation in the RHO gene on chromosome 3q22.

Associated genes (2):
- OPN4 (opsin 4): implicated via orthology, IEA based on ninaE (Dme)
- RHO (rhodopsin): implicated via orthology, IEA based on Rho (Mmu) | implicated, IAGP

Identifier: DOID:0110372
Synonyms: rhodopsin-related retinitis pigmentosa; RP4
Parent terms: is a autosomal dominant disease; is a autosomal recessive disease; is a retinitis pigmentosa
